# rRNA pseudouridine synthesis

Organism: Mus musculus
Source: Gene Ontology annotations
Aspect: biological process
Evidence codes: IBA biological aspect of ancestor; IEA electronic annotation; IMP mutant phenotype; ISO sequence orthology; ISS sequence or structural similarity

The intramolecular conversion of uridine to pseudouridine in an rRNA molecule.

Genes annotated directly (4):
- Dkc1 (dyskeratosis congenita 1, dyskerin): acts upstream of or within, IMP PMID:15240872; IMP PMID:23726835 | involved in, IBA; IEA
- Nhp2 (NHP2 ribonucleoprotein): involved in, ISS; IBA
- Nop10 (NOP10 ribonucleoprotein): involved in, IBA
- Rpusd4 (RNA pseudouridylate synthase domain containing 4): involved in, IEA; ISO

Further genes annotated to more specific terms (6):
- Naf1 (nuclear assembly factor 1 ribonucleoprotein)
- Rpusd3 (RNA pseudouridylate synthase domain containing 3)
- Tsr3 (TSR3 20S rRNA accumulation)
- Rpusd1 (RNA pseudouridylate synthase domain containing 1)
- Gar1 (GAR1 ribonucleoprotein)
- Rpusd2 (RNA pseudouridylate synthase domain containing 2)

Identifier: GO:0031118
Parent terms: is a rRNA modification; is a pseudouridine synthesis
Child terms with annotated genes: snoRNA guided rRNA pseudouridine synthesis (5); enzyme-directed rRNA pseudouridine synthesis (6)
